Organism: Homo sapiens
Source: Enrichr library Rare Diseases AutoRIF Gene Lists
Set type: genes associated with a disease
Resource: https://amp.pharm.mssm.edu/geneshot/

Genes (282):
ADA, ATP2A2, BOK, APOB, PITX2, CD68, FH, PIP, ADK, GPR143, PCNA, KCNA4, RRM1, STAR, SCRG1, SMCHD1, CRYBB2, SRI, ABLIM3, NEUROD1, CYYR1, AASS, MECP2, RHO, LGR4,
FJX1, FOXE3, LAMP1, APC, RAX, AFM, EYA1, TGM1, CTNNB1, ANG, DCN, PTH, ING2, PON2, AGA, HES3, NF1, TCF3, GAS2, TK2, TP53, IMMP1L, HCCS, CGA, LDHA,
ABCB6, F12, PON3, RPE, ACTA2, LUZP2, HAND2, MYOC, TP63, ATR, SMS, OTX1, SOX1, BAX, ARHGEF1, SLC38A8, ABO, PKD2, FGF2, BDNF, ECD, ABCG2, INS-IGF2, MAK, KDM2B,
AMT, IGF1R, EPO, BAD, TRIO, LMX1A, CREBBP, FOXD3, MPL, TFAP2A, IFIH1, NDC80, ALDH1A1, SLC27A1, SOX2, MSX2, RCN1, STS, CDC20, MMP14, VEGFA, MKI67, TRIM44, IRF1, SUFU,
KIF21A, LAMP2, NIPAL4, PTER, ADM, HES1, SHOX, PAX2, KRT12, TYR, CYP1B1, SOX3, KRT3, STAT3, VPS13B, PAX5, ATG7, BOLL, KIT, SOX10, UMOD, MITF, HESX1, CRX, INS,
SKI, LRP6, NANOG, OSCAR, TGFBI, CTSD, CRYAA, NR0B1, NOTCH1, ALMS1, VIT, RB1, POU1F1, ACD, ACP1, SLC5A7, LOX, SLC7A7, SLC1A2, TBX1, VSX2, RP1, F2, PRRG4, MAF,
GAN, ABCA4, MOK, PHF21A, CA3, PAX6, HERC2, CCN2, DCDC1, METTL4, TANK, PITX3, SIX3, INA, TSC1, MAPK6, PAX9, GLI3, WT1, MSX1, BCR, SOX9, NR2E1, OCA2, CA2,
ALDH5A1, ROBO1, HK1, DSG1, MMP9, ACP2, CYBB, DKK1, ELP4, DDX10, BMP4, TJP1, SIX6, TEK, IRX3, GK, NTS, MYC, EMX1, HBB, BCL2, SRY, ARHGAP6, FOXC1, PRDM5,
RET, POLI, CRYBA4, CAD, IRF2, PGD, DLX1, ACAD10, VHL, HIF1A, MARCO, POMC, TBR1, WNT7B, POU3F4, OTX2, SFXN4, SLC27A4, ITCH, F8, HRAS, CCL3, DSP, TK1, FSHB,
PAX1, RAG1, MIP, CASP3, PITX1, ITPR1, TNR, GAL, HIRA, HFE, TG, DNAJC24, CHAT, PAX4, RAG2, PON1, HBA1, PTEN, MPPED2, GLRA3, MPPED1, IL17B, HES5, AFAP1L1, CNTN6,
APOE, POLE, SWAP70, LTBP2, EXT2, F3, PIR, BMP7, CKAP4, SCGN, ATOH1, GDF6, FOXE1, NEIL3, OLAH, LDLRAD3, REN, OCRL, MOS, DACH1, HEY1, ERG, ALX4, ASTN1, PAX3,
PVR, EGF, GRP, INSM1, UBC, IGF2, CD36

Gene list: Aniridia
